Gene set: photoreceptor cell development
Species: Homo sapiens
Database: Harmonizome dataset GO Biological Process Annotations 2025
Description: Development of a photoreceptor, a cell that responds to incident electromagnetic radiation, particularly visible light. (Gene Ontology, GO_0042461)
Link: http://amigo.geneontology.org/amigo/term/GO:0042461
Set type: biological process
Association: gene-biological process associations from curated gene annotations
Measurement: association by literature curation

Genes (17):
AHI1, ARL3, CDHR1, CEP290, CFAP418, DZANK1, FAM151B, MAPRE2, MFSD2A, MYO7A, PCARE, POC5, RORB, RP1L1, TH, TULP1, VEGFA
